Organism: Homo sapiens
Source: MSigDB 2026.2.Hs, GO biological process

Members (6):
- PHOX2B (paired like homeobox 2B)
- GART (phosphoribosylglycinamide formyltransferase, phosphoribosylglycinamide synthetase, phosphoribosylaminoimidazole synthetase)
- SCN5A (sodium voltage-gated channel alpha subunit 5)
- ATF2 (activating transcription factor 2)
- NLGN4X (neuroligin 4 X-linked)
- ATIC (5-aminoimidazole-4-carboxamide ribonucleotide formyltransferase/IMP cyclohydrolase)

Set: GOBP_BRAINSTEM_DEVELOPMENT
brainstem development
Exact source: GO:0003360
